microRNA set: NR2C1
Species: Homo sapiens
Database: miEAA, miRTarBase mature

microRNAs (1):
- hsa-miR-142-3p
